Organism: Homo sapiens
Source: ChEA3 tissue library, lung
Content: genes co-expressed with the factor in samples of this tissue

Co-expressed genes (300):
ZNF841, IHO1, TSEN2, RP11-198M15.1, PCF11, ABCG5, FITM2, ZNF525, NSUN3, AC005176.2, SLC35D1, CT45A8, CDH7, ZNF606, AP006285.1, AP006285.2, HNRNPA3P5, LTB4R2, TDRD9, RP11-568K15.1, RP11-691N7.6, NSMCE1, CT45A9, EI24, DYDC1,
NDUFA7, SPDYE9, SPDYE11, VN1R1, ZNF43, DGKA, PMPCA, ZNF676, CCZ1, TMEM213, BNIP3P9, PLK5, ELOVL5, RP4-701O16.5, RP1-209B9.2, CTD-2245F17.3, KLB, ZNF430, SAG, ALDH16A1, SULT2A1, TRIM56, MAU2, RP11-507M3.1, SPDYE10,
ZNF28, ZNF85, SLC19A4P, SPTLC2, SLC27A5, ZNF738, PLA2G2C, ZNF880, ZNF844, CYP8B1, ARHGAP17, MTERF4, PPP1R14D, CT45A2, TMEM51, ZNF528, CIBAR1P2, PDCD6IPP2, CTD-3105H18.14, RNF113B, RP11-455G16.1, ZNF681, NF2, FOXF1, OR13Z1P,
ZNF253, AGMAT, TM9SF1, QPCTL, CA14, TEX11, ANKLE2, TRAM1L1, ZNF155, FLJ42102, AL354828.2, NISCH, KIAA0586, ZNF560, AC009302.2, SLC13A4, RPL30P14, AC006548.26, RPL7L1, RP13-492C18.2, ZNF544, RP11-157G21.2, HSPA4L, UBA6, ZNF714,
VN1R37P, PCDHA9, MED17, SVOP, PAPOLG, ZNF813, PCDHGA6, BNIP3P24, RP11-864N7.2, RPEP2, RP11-21I4.2, RP11-169L17.3, PIGG, RETREG2, ZNF440, RPL30P15, NPAP1P3, CILP2, VN1R28P, TEX15, SLC36A3, GATB, BNIP3P22, MTCO1P22, ANKS3,
MTND4P30, RP11-680E19.1, AC006130.4, ZNF549, FAM86EP, ZIK1, RHOG, FBXL18, MGC2752, HEATR3, ZNF468, CYB5R2, TCEA2, RWDD2B, RHBG, GTF2IP11, ARF4P3, USP32P1, BCLAF3, WDR73, ZNF677, FSAF1, SOCS7, ZNF257, LONP2,
SRGAP1, ZNF273, ZSCAN20, ZNF702P, ZNF283, ZNF93, ZNF562, MTPAP, MYT1L, GPR155, STEEP1, XPNPEP3, CMB9-22P13.1, CRTC1, ARMC9, ITGB1BP1, CWC25, RP11-730A19.5, ANGEL2, RP11-331G2.6, ZNF736, PIPSL, NUDT6, DHFR2, METTL2B,
SHOC1, ERVV-2, ZNF713, ZNF610, LIPG, OLA1P2, BNIP3P29, FSD1L, ADH4, STYX, CCBE1, MTATP6P18, AC119403.1, RP11-44D5.1, RDH13, ZNF799, MTCO2P16, GPN2, ZNF583, PCDHB1, ZNF518B, ZNF417, TPTE2P1, GSDMA, KBTBD3,
ZNF765, CCDC107, PCNX4, ZNF747, MFAP1, RBM43, RP11-804M7.1, SCN1A, ZNF726, MTATP6P16, NEMF, BNIP3P20, ZNF83, BRIP1, ZNF833P, ZNF587B, TCTN2, ZNF542P, GBX1, ZNF506, FANCE, ZNF530, RP11-857B24.2, RP11-461G12.2, ZNF107,
ZNF772, MTBP, ZNF114, GTPBP10, AACSP1, FLRT2, ZNF121, ZNF626, ZNF431, FAM180B, FBXO3, ZNF766, NMNAT1, ZNF577, XAGE1B, ZNF761, BNIP3P17, ZNF667, SLC51A, ATP1A4, TTF1, AVL9, ZNF665, RP11-358L22.2, DRAXIN,
ZNF343, ZNF91, ZNF234, AL353898.1, MGA, ZNF674, ZNF383, ZNF829, NMT2, MTND2P4, HERC4, NAIF1, MLXIPL, ZNF776, MTCO1P2, KLHL8, PHF6, ZNF732, MRPS17, LRIG2, CT45A1, ZNF74, NRDE2, ZNF814, ZNF426,
ADAM1B, CHRNA7, RP11-111M22.2, CYP3A43, THOC5, GALR1, MAPKBP1, RP11-268G12.2, DOCK11P1, ZNF587, ERCC6, CTD-2192J16.22, MTND5P31, ZNF543, RP11-154P18.2, CEP250, CUBN, ZNF101, IRGQ, OR13Z2P, THAP9, TRABD2A, RP11-478C6.6, HOMER2, ZBTB8B

Transcription factor: ZNF432 (zinc finger protein 432)
